# MP:0005185 decreased circulating progesterone level

Organism: Mus musculus
Source: Enrichr library MGI Mammalian Phenotype 2017
Set type: genes associated with a phenotype

Genes (27):
Tshr Fshr Afp Cnr1 Rbms1 Bmal1 Lhcgr Por Nr5a2 Kpna1 Gnrhr Nr2f2 Fzd4 Cdk4 Inhba Ddr2 Timp1 Clock Abca1 Prlr Mark2 Irs2 Esr1 Akr1b10 Adcyap1
Lhb Csf2
